Organism: Rattus norvegicus
Source: Alliance of Genome Resources disease annotations
Further genes annotated only to more specific terms: 368
Evidence codes: IDA direct assay; IEA electronic annotation; IEP expression pattern; IMP mutant phenotype

Associated genes (29):
- Acmsd (aminocarboxymuconate semialdehyde decarboxylase): implicated, IDA PMID:10966936
- Ambp (alpha-1-microglobulin/bikunin precursor): marker via orthology, IEA based on AMBP (Hsa)
- Cd80 (Cd80 molecule): marker, IEP PMID:16893502
- Crp (C-reactive protein): marker via orthology, IEA based on CRP (Hsa)
- Drd1 (dopamine receptor D1): implicated via orthology, IEA based on DRD1 (Hsa)
- Edn1 (endothelin 1): marker, IEP PMID:20888384
- Ercc1 (ERCC excision repair 1, endonuclease non-catalytic subunit): implicated via orthology, IEA based on ERCC1 (Hsa)
- Gfer (growth factor, augmenter of liver regeneration): implicated via orthology, IEA based on GFER (Hsa)
- Grp (gastrin releasing peptide): marker via orthology, IEA based on GRP (Hsa)
- Hif1a (hypoxia inducible factor 1 subunit alpha): marker, IEP PMID:15583217
- Il1b (interleukin 1 beta): implicated, IDA PMID:20722564
- Kl (Klotho): implicated, IDA PMID:10892340
- Mt1a (metallothionein 1a): marker, IEP PMID:16226777
- Mt2 (metallothionein 2): marker, IEP PMID:16226777
- Mthfr (methylenetetrahydrofolate reductase): implicated via orthology, IEA based on MTHFR (Hsa)
- Nampt (nicotinamide phosphoribosyltransferase): marker, IEP PMID:25594614
- Nphs1 (NPHS1 adhesion molecule, nephrin): marker, IEP PMID:18346151
- Parp1 (poly (ADP-ribose) polymerase 1): marker, IEP PMID:19833176
- Phex (phosphate regulating endopeptidase X-linked): marker, IEP PMID:14693675
- Ppargc1a (PPARG coactivator 1 alpha): implicated, IDA PMID:22076434
- Rhcg (Rh family, C glycoprotein): marker, IEP PMID:17652373
- Serpinf1 (serpin family F member 1): marker via orthology, IEA based on SERPINF1 (Hsa)
- Slc22a2 (solute carrier family 22 member 2): marker, IEP PMID:21167265
- Slco4c1 (solute carrier organic anion transporter family, member 4C1): marker, IEP PMID:14993604
- Spp1 (secreted phosphoprotein 1): marker via orthology, IEA based on SPP1 (Hsa)
- Tbxa2r (thromboxane A2 receptor): implicated, IMP PMID:9893136
- Tlr2 (toll-like receptor 2): marker, IEP PMID:16177646
- Tlr4 (toll-like receptor 4): marker, IEP PMID:16177646
- Tnfrsf1b (TNF receptor superfamily member 1B): marker via orthology, IEA based on TNFRSF1B (Hsa)

Disease: kidney failure
A kidney disease characterized by the failure of the kidneys to adequately filter waste products from the blood.
Identifier: DOID:1074
Synonyms: kidney failures; kidney insufficiency; renal failure; renal failures; renal insufficiency; renal unsufficiency
Parent terms: is a kidney disease
Child terms with annotated genes: ARC syndrome (2); autosomal dominant tubulointerstitial kidney disease 4 (1); renal coloboma syndrome (1); progressive myoclonus epilepsy 4 (1); X-linked nephrolithiasis type I (1); acute kidney failure (205); uremia (36); chronic kidney disease (218)
